Disease: Ehlers-Danlos syndrome classic-like 2
Species: Rattus norvegicus
Database: Alliance of Genome Resources disease annotations
Description: An Ehlers-Danlos syndrome that has material basis in homozygous or compound heterozygous mutation in the AEBP1 gene on chromosome 7p13 and that is characterized by severe joint and skin laxity, osteoporosis involving the hips and spine, osteoarthritis, soft redundant skin that can be acrogeria-like, delayed wound healing with abnormal atrophic scarring, and shoulder, hip, knee, and ankle dislocations.
Identifier: DOID:0080732
Synonyms: AEBP1-related condition; AEBP1-related disorders; EDSCLL2
Parent terms: is a autosomal recessive disease; is a Ehlers-Danlos syndrome
Evidence codes: IEA electronic annotation

Associated genes (1):
- Aebp1 (AE binding protein 1): implicated via orthology, IEA based on AEBP1 (Hsa)
